Organism: Canis lupus familiaris
Source: Gene Ontology annotations
Aspect: biological process
Evidence codes: IBA biological aspect of ancestor; IEA electronic annotation

Genes annotated directly (2):
- ACTR6 (actin related protein 6): involved in, IBA
- USP36 (ubiquitin specific peptidase 36): involved in, IEA

Further genes annotated to more specific terms (2):
- BEND3 (BEN domain containing 3)
- RRP8 (ribosomal RNA processing 8)

GO term: nucleolus organization
A process that is carried out at the cellular level which results in the assembly, arrangement of constituent parts, or disassembly of the nucleolus.
Identifier: GO:0007000
Synonyms: nucleolus organisation
Parent terms: is a nucleus organization
Child terms with annotated genes: nucleolar chromatin organization (2)
